Set: TANDUTINIB
Species: Homo sapiens
Database: Enrichr library DGIdb Drug Targets 2024
Set type: protein targets of a drug or compound
Resource: https://dgidb.org/

Genes (9):
- ACVR1 (activin A receptor type 1)
- CSF1R (colony stimulating factor 1 receptor)
- FLT3 (fms related receptor tyrosine kinase 3)
- FLT4 (fms related receptor tyrosine kinase 4)
- ITK (IL2 inducible T cell kinase)
- KIT (KIT proto-oncogene, receptor tyrosine kinase)
- NTRK3 (neurotrophic receptor tyrosine kinase 3)
- PDGFRA (platelet derived growth factor receptor alpha)
- PDGFRB (platelet derived growth factor receptor beta)
